GO term: glycine decarboxylation via glycine cleavage system
Species: Arabidopsis thaliana
Database: Gene Ontology annotations
Description: The chemical reactions and pathways resulting in the breakdown of glycine by oxidative cleavage to carbon dioxide, ammonia, and a methylene group, mediated by enzymes of the glycine cleavage complex.
Identifier: GO:0019464
Parent terms: is a glycine catabolic process
Aspect: biological process
Evidence codes: IBA biological aspect of ancestor; IEA electronic annotation; IMP mutant phenotype

Genes annotated directly (4):
- AT1G32470 (Single hybrid motif superfamily protein): involved in, IEA; IBA
- AT2G04540 (Beta-ketoacyl synthase): acts upstream of or within, IMP PMID:6807291
- AT2G35120 (Single hybrid motif superfamily protein): involved in, IEA; IBA
- GDCH (glycine decarboxylase complex H): involved in, IEA; IBA

Genes annotated directly: involved in, IBA (4):
- AT1G11860 (Glycine cleavage T-protein family)
- AT1G60990 (Glycine cleavage T-protein family)
- GLDP1 (glycine decarboxylase P-protein 1)
- GLDP2 (glycine decarboxylase P-protein 2)
